Set: Dowling-Degos disease ORPHA:79145
Species: Homo sapiens
Database: Enrichr library Orphanet Augmented 2021
Set type: genes associated with a disease
Resource: http://www.orphadata.org/

Genes (104):
- TMEM147 (transmembrane protein 147)
- POGLUT1 (protein O-glucosyltransferase 1)
- COPZ1 (coat protein complex I subunit zeta 1)
- MGAT2 (alpha-1,6-mannosyl-glycoprotein 2-beta-N-acetylglucosaminyltransferase)
- ZDHHC5 (zDHHC palmitoyltransferase 5)
- C5orf15 (chromosome 5 open reading frame 15)
- CLP1 (cleavage factor polyribonucleotide kinase subunit 1)
- DOLK (dolichol kinase)
- TMEM43 (transmembrane protein 43)
- BCAP31 (B cell receptor associated protein 31)
- ATRAID (all-trans retinoic acid induced differentiation factor)
- PRDX4 (peroxiredoxin 4)
- ORMDL2 (ORMDL sphingolipid biosynthesis regulator 2)
- POFUT1 (protein O-fucosyltransferase 1)
- FTSJ1 (FtsJ RNA 2'-O-methyltransferase 1)
- NSDHL (NAD(P) dependent 3-beta-hydroxysteroid dehydrogenase NSDHL)
- DPP3 (dipeptidyl peptidase 3)
- NIP7 (nucleolar pre-rRNA processing protein NIP7)
- ERGIC3 (ERGIC and golgi 3)
- PSMD13 (proteasome 26S subunit, non-ATPase 13)
- GPN1 (GPN-loop GTPase 1)
- PSENEN (presenilin enhancer, gamma-secretase subunit)
- C1GALT1C1 (C1GALT1 specific chaperone 1)
- TM9SF1 (transmembrane 9 superfamily member 1)
- NAA20 (N-alpha-acetyltransferase 20, NatB catalytic subunit)
- TBL2 (transducin beta like 2)
- DDOST (dolichyl-diphosphooligosaccharide--protein glycosyltransferase non-catalytic subunit)
- KRT10-AS1 (KRT10 antisense RNA 1)
- ARHGEF19 (Rho guanine nucleotide exchange factor 19)
- SSR2 (signal sequence receptor subunit 2)
- PSMA1 (proteasome 20S subunit alpha 1)
- ALG5 (ALG5 dolichyl-phosphate beta-glucosyltransferase)
- PSMA5 (proteasome 20S subunit alpha 5)
- S100A2 (S100 calcium binding protein A2)
- SELENOS (selenoprotein S)
- TXNDC17 (thioredoxin domain containing 17)
- BTF3 (basic transcription factor 3)
- EIF3D (eukaryotic translation initiation factor 3 subunit D)
- MANF (mesencephalic astrocyte derived neurotrophic factor)
- ADPRS (ADP-ribosylserine hydrolase)
- ACTL6A (actin like 6A)
- DPAGT1 (dolichyl-phosphate N-acetylglucosaminephosphotransferase 1)
- SUMF2 (sulfatase modifying factor 2)
- ALG1 (ALG1 chitobiosyldiphosphodolichol beta-mannosyltransferase)
- PPIB (peptidylprolyl isomerase B)
- VPS25 (vacuolar protein sorting 25 homolog)
- MAGT1 (magnesium transporter 1)
- NUDT5 (nudix hydrolase 5)
- SYPL1 (synaptophysin like 1)
- LMAN2 (lectin, mannose binding 2)
- RPN2 (ribophorin II)
- OSTC (oligosaccharyltransferase complex non-catalytic subunit)
- TMEM208 (transmembrane protein 208)
- RER1 (retention in endoplasmic reticulum sorting receptor 1)
- SLC39A1 (solute carrier family 39 member 1)
- SLC61A1 (solute carrier family 61 member 1)
- EFNA4 (ephrin A4)
- SELENOF (selenoprotein F)
- METTL1 (methyltransferase 1, tRNA methylguanosine)
- TMEM79 (transmembrane protein 79)
- SLC1A5 (solute carrier family 1 member 5)
- PDIA6 (protein disulfide isomerase family A member 6)
- TMED9 (transmembrane p24 trafficking protein 9)
- JAGN1 (jagunal vesicle mediated transporter 1)
- SRPRB (SRP receptor subunit beta)
- NME2 (NME/NM23 nucleoside diphosphate kinase 2)
- TM9SF2 (transmembrane 9 superfamily member 2)
- PDIA3 (protein disulfide isomerase family A member 3)
- SNRPB (small nuclear ribonucleoprotein polypeptides B and B1)
- AAR2 (AAR2 splicing factor)
- EIF3I (eukaryotic translation initiation factor 3 subunit I)
- PSMB1 (proteasome 20S subunit beta 1)
- ATG101 (autophagy related 101)
- MRPL14 (mitochondrial ribosomal protein L14)
- HM13 (histocompatibility minor 13)
- STT3A (STT3 oligosaccharyltransferase complex catalytic subunit A)
- YIF1A (Yip1 interacting factor homolog A, membrane trafficking protein)
- PSMB3 (proteasome 20S subunit beta 3)
- MANBAL (mannosidase beta like)
- TRAPPC3 (trafficking protein particle complex subunit 3)
- HSD17B10 (hydroxysteroid 17-beta dehydrogenase 10)
- REEP4 (receptor accessory protein 4)
- MYDGF (myeloid derived growth factor)
- ZMPSTE24 (zinc metallopeptidase STE24)
- ELOVL1 (ELOVL fatty acid elongase 1)
- KRT5 (keratin 5)
- TCTN3 (tectonic family member 3)
- TMED2 (transmembrane p24 trafficking protein 2)
- INTS14 (integrator complex subunit 14)
- SLC71A2 (solute carrier family 71 member 2)
- SDF2 (stromal cell derived factor 2)
- SEC61B (SEC61 translocon subunit beta)
- SURF4 (surfeit 4)
- SEC61A1 (SEC61 translocon subunit alpha 1)
- EIF6 (eukaryotic translation initiation factor 6)
- SLC35B2 (solute carrier family 35 member B2)
- RPN1 (ribophorin I)
- BRMS1 (BRMS1 transcriptional repressor and anoikis regulator)
- PSMD8 (proteasome 26S subunit, non-ATPase 8)
- ALG3 (ALG3 alpha-1,3- mannosyltransferase)
- TMED10 (transmembrane p24 trafficking protein 10)
- KARS1 (lysyl-tRNA synthetase 1)
- SLC35A2 (solute carrier family 35 member A2)
- ITPA (inosine triphosphatase)
